GO term: negative regulation of endodermal cell differentiation
Species: Rattus norvegicus
Database: Gene Ontology annotations
Description: Any process that stops, prevents or reduces the frequency, rate or extent of endodermal cell differentiation.
Identifier: GO:1903225
Synonyms: down regulation of endoderm cell differentiation; down regulation of endodermal cell differentiation; down-regulation of endoderm cell differentiation; down-regulation of endodermal cell differentiation; downregulation of endoderm cell differentiation; downregulation of endodermal cell differentiation
Parent terms: is a negative regulation of cell differentiation; is a regulation of endodermal cell differentiation
Regulates: negatively regulates endodermal cell differentiation
Child terms with annotated genes: negative regulation of endodermal cell fate specification (1)
Aspect: biological process
Evidence codes: ISO sequence orthology

Genes annotated directly (2):
- Col5a1 (collagen type V alpha 1 chain): involved in, ISO
- Col5a2 (collagen type V alpha 2 chain): involved in, ISO

Further genes annotated to more specific terms (1):
Mesp1
